Ribosomal protein S6 kinase beta-2 (RPS6KB2)
Therapeutic Target Database, clinical trial target

Gene: RPS6KB2
Synonyms: S6K-beta-2; S6K2; 70 kDa ribosomal protein S6 kinase 2; P70S6K2; p70-S6K 2; S6 kinase-related kinase; SRK; Serine/threonine-protein kinase 14B; p70 ribosomal S6 kinase beta; S6K-beta; p70 S6 kinase beta; p70 S6K-beta; p70 S6KB; p70-beta
Class: Kinase
EC number: EC 2.7.11.1
Function: Phosphorylates specifically ribosomal protein S6. Seems to act downstream of mTOR signaling in response to growth factors and nutrients to promote cell proliferation, cell growth and cell cycle progression in an alternative pathway regulated by MEAK7.

Drugs by highest clinical status
Phase 1: PMD-026
